# circadian sleep/wake cycle process

Organism: Xenopus laevis
Source: Gene Ontology annotations
Aspect: biological process
Evidence codes: IEA electronic annotation

A behavioral process involved in the cycle from wakefulness through an orderly succession of sleep states and stages that occurs on an approximately 24 hour rhythm.

Genes annotated directly (2):
- hcrtr2.L (hypocretin (orexin) receptor 2 L homeolog): acts upstream of or within, IEA
- hcrtr2.S (hypocretin (orexin) receptor 2 S homeolog): acts upstream of or within, IEA

Identifier: GO:0022410
Parent terms: is a circadian behavior; part of circadian sleep/wake cycle
